RUFY1
Homo sapiens, miEAA, NPInter mature

microRNAs (26):
hsa-miR-106a-3p, hsa-miR-106b-3p, hsa-miR-1207-3p, hsa-miR-1290, hsa-miR-1296-5p, hsa-miR-1909-3p, hsa-miR-196a-3p, hsa-miR-196b-3p, hsa-miR-199a-3p, hsa-miR-199b-3p, hsa-miR-203a-3p, hsa-miR-20b-3p, hsa-miR-29a-3p, hsa-miR-301b-3p, hsa-miR-3127-5p, hsa-miR-4253, hsa-miR-4303, hsa-miR-488-3p, hsa-miR-513b-5p, hsa-miR-519d-3p, hsa-miR-520a-3p, hsa-miR-525-3p, hsa-miR-526b-3p, hsa-miR-590-3p, hsa-miR-759,
hsa-miR-93-3p
